# positive regulation of the force of heart contraction

Organism: Bos taurus
Source: Gene Ontology annotations
Aspect: biological process
Evidence codes: IEA electronic annotation; ISS sequence or structural similarity

Any process that increases the force of heart muscle contraction.

Genes annotated directly (1):
- MYL2 (myosin light chain 2): involved in, IEA; ISS

Genes annotated directly: involved in, IEA (4):
RYR2, NOS1, SLC8A1, SLC9A1

Identifier: GO:0098735
Parent terms: is a regulation of the force of heart contraction
